GO term: maturation of SSU-rRNA from tetracistronic rRNA transcript (SSU-rRNA, LSU-rRNA, 4.5S-rRNA, 5S-rRNA)
Species: Arabidopsis thaliana
Database: Gene Ontology annotations
Description: Any process involved in the maturation of a precursor Small SubUnit (SSU) ribosomal RNA (rRNA) molecule into a mature SSU-rRNA molecule from the pre-rRNA molecule originally produced as a tetracistronic rRNA transcript that contains the Small Subunit (SSU) rRNA, Large Subunit (LSU) the 4.5S rRNA, and the 5S rRNA in that order from 5' to 3' along the primary transcript.
Identifier: GO:0000489
Parent terms: is a maturation of SSU-rRNA
Aspect: biological process
Evidence codes: IBA biological aspect of ancestor; IMP mutant phenotype

Genes annotated directly (1):
- SVR1 (pseudouridine synthase family protein): acts upstream of or within, IMP PMID:18599582 | involved in, IBA
